Gene set: esmolol
Species: Homo sapiens
Database: Harmonizome dataset CTD Gene-Chemical Interactions
Description: A carboxylic ester that is methyl 3-(4-hydroxyphenyl)propanoate in which the hydrogen attached to the phenoic hydroxy group is substituted by a 2-hydroxy-3-(isopropylamino)propyl group. A cardioselective and short-acting beta1 receptor blocker with rapid onset but lacking intrinsic sympathomimetic and membrane-stabilising properties, it is used as the hydrochloride salt in the management of supraventricular arrhythmias, and for the control of hypertension and tachycardia during surgery. (Chemical Entities of Biological Interest Ontology, CHEBI_4856)
Link: http://ctdbase.org/detail.go?type=chem&acc=C036604
Set type: chemical
Association: gene-chemical associations by manual literature curation
Measurement: association by literature curation

Genes (2):
- HMOX1 (heme oxygenase 1)
- REN (renin)
